Gene set: negative regulation of cellular protein metabolic process (GO:0032269)
Species: Caenorhabditis elegans
Database: WormEnrichr library GO Biological Process 2018
Set type: genes annotated to a Gene Ontology biological process

Genes (25):
ccf-1, cgh-1, fbf-1, fbf-2, fog-2, gei-17, gld-1, ifet-1, let-711, lin-41, mals-1, mex-3, mrpl-13, ntl-2.1, ntl-2.2, ntl-3, ntl-9, oma-1, oma-2, puf-6, puf-9, R06F6.8, rpl-13A, sup-26, ZC190.4
